# Gata3 (GATA binding protein 3) (part 4 of 4)

Organism: Mus musculus
Source: TFLink, small- and large-scale evidence

Targets, continued:
Chaf1b, Smad5, Rgs9, Folr2, Hsph1, Rgl2, Lsm6, Btf3, Atp11a, Cdc123, Macf1, Xylt1, Pax2, Nupr1, Entpd6, Mycn, Kif1b, Rdh11, Osm, Pus1, Leap2, Stap2, Rnf114, Atf2, Cast,
Agpat2, Mtmr7, Sco1, Ryr2, Recql, Tpk1, Pi4ka, Zbtb33, Epsti1, Nono, Hgh1, Trappc2, Chic2, Capn1, Ctdspl2, Bmp8b, Vrk3, Kiaa1522, Cep63, Dennd2b, Dpep2, Nek8, Tef, Ogfr, Zfp1007,
Pard6a, Brdt, Srl, Pard6g, Erg28, Bcl2l2, H3c2, Amfr, Fam228b, Gad2, Cdc5l, Dnajc6, Arpp21, Mkln1, 4930519G04Rik, Mmp10, Mef2a, Hsdl2, Lrrc42, Cit, Ttc39d, Rerg, Wdr37, Zkscan4, Rpl34,
Hmgcs1, Itgb2, Wdr13, Misp, Mecom, Gm14322, Rbm34, Zfp575, Armc2, Abcg5, Kctd21, Pex10, Selenom, Nup214, Pcdh7, Tmigd3, Senp1, Ccdc57, Wwox, Noc4l, Aldh4a1, Txn1, Irag2, Pigk, Gsta4,
Fgd2, 4931422A03Rik, Krr1, Scn5a, Gm10699, Cdc14a, Atp13a2, Rcn1, Tmem259, 9130230L23Rik, Dnajc7, Col14a1, Slc9d1, Gm10800, Phrf1, Nfatc2ip, Tor1a, Coq5, Brat1, Dlg2, Gaa, Drc10, Rps11, Ip6k2, Dennd4a,
Atp1a1, Gsap, Anapc11, Zkscan1, Nxf1, Imp4, Zfp189, Smo, Ccrl2, Nucb1, Ubac1, Bag1, Msh2, Il4ra, Dcaf5, Clec1a, Gip, Atp5f1e, Eed, Alas1, Unc13b, Prmt3, Tsr3, Tcaim, Exosc10,
Mttp, Slc16a6, Med27, Rps24, Fez1, Ifi27, Psmb3, Terf2, Tbce, Dlgap5, Thap11, Ceacam3, Snrnp40, Dscc1, Sdf2, Smc4, Nmnat3, Actl11, Hsp90aa1, Ankrd52, Aph1b, Hacl1, Eif5b, Rtl8c, Dhps,
Hspa4, Map3k1, Meak7, Lrrc8c, Rpf1, Ppm1b, Zdbf2, Ik, Grcc10, Ncaph, Srgap3, Rpl22, Ptgr3, Ero1a, Gm43302, Rln1, Fbxo9, Gps2, Slc25a12, Slc16a1, G3bp1, Hnrnpul2, Sugp1, Svop, Bbs7,
Ticam1, A130051J06Rik, Pfdn6, Brd10, Klhdc10, Vps51, Nbas, Piga, Dmac2l, Nme2, Hspbap1, Ammecr1, Coa3, Habp2, Atr, Rnf11, Apbb2, Pask, Vps26a, Atp6v0d1, Otud5, Kctd11, Arap1, Psmd3, Mlip,
Dnase1l1, Psmb8, Trappc4, Ccdc124, H2bc22, Scnn1g, Catsperd, Sez6, Fbxo43, Aven, Gm11042, Dnai7, Pcsk4, Hcrtr1, Bclaf1, Tmem240, Erich3, Smarcd2, Ino80e, Thsd7a, Zfp791, Ddx21, Gm20441, Cpsf2, Trpm1,
Synj2bp, Carhsp1, Fkbp1a, Pin4, Bahd1, Vegfb, Taar7f, Zcchc4, Myo1g, Pigr, Zfp553, Nadk2, Smarcad1, Naip6, Zfp260, Lag3, Slc9b1, Dolpp1, Nub1, Dnajc5, Smim12, Zbtb7a, Tigd5, Rpgrip1l, Ube3d,
Ugdh, Wdr26, Gm20422, Trnt1, Mrps34, Gm20696, Cct7, Ca3, Btg1, Lsm14a, Tlcd3b, Tmem71, Napepld, Dennd4c, Cyp1b1, Mms22l, Tmem183a, Luzp1, Pdp2, Brd8, Syne2, Hps5, Perp, Mogs, Pwp1,
Ctdsp2, Gng2, Zfp846, Rfk, Bcat2, Matcap1, Elac1, Nudt5, Myo9a, Trmt10b, Mrpl53, Srsf5, Ddhd2, Ppp1r3b, Tgfb1, Slc35a2, Smim7, Slfn3, Ralgps2, Pgm5, 2810408A11Rik, Pycard, Mycbp2, Osbpl11, Wdr6,
Uck2, Atpsckmt, Ndufa8, Chd6, Asb4, Aadat, Mrpl41, Ripk2, Evi2a, Dkk3, Gm20661, Mt4, Tnfsf9, Pcnt, Stag1, Abhd4, Uevld, Twf1, Adnp2, Ikzf3, Adgrg1, Nbn, Mrpl9, Spag1, Abca9,
Pdk3, BC051142, Ephb3, Creb3l2, Cad, Arid4b, Dmwd, Gpr63, Man1a2, Tbp, Cln5, Eef1b2, Il27ra, Ripor1, Ppp2r2d, Ptpn1, Zfp683, Alkbh5, Akap13, Csnk1g2, Fbl, Col2a1, Tor1aip1, Hmg20a, Zfp619,
Ctnnb1, Atp13a1, Pik3ca, Gm28043, Agpat3, Anxa1, Cars1, Orai1, Eprs1, Scn4a, Palm, Or8b39, Il17ra, Clstn1, Dao, Kti12, Vps25, Scarb1, Ndufaf1, Rbm18, Meis1, Cacna1e, Chac2, Unc93b1, Sec24a,
Ccsap, Dym, Kpna7, Cxxc4, Rnaseh1, Neu3, Ifi211, Haus5, Rbms2, Osbpl1a, Hddc3, Slc11a1, Zfp58, Gdi1, Fndc3b, Srebf2, Slc26a4, Xcl1, Brms1l, Crybg1, Wdr41, Igkv2-137, Irak2, Ciao2b, Morf4l1,
Ankrd12, Hmgcll1, Cyren, Cdc26, Zfp707, Dhrs3, Sval1, Cryzl1, Psme2, Enpp2, Capn11, Tlr4, Txn2, Ubxn8, Sri, Eif2s1, Ubap2, Xpo6, Gdap2, Slc25a17, Golim4, Prss43, Eif6, Higd1a, Cpped1,
G3bp2, Srr, Braf, Ccdc85c, Stk25, Etl4, Ncbp2as2, Crisp1, Tmem87b, Zfp24, Ctif, Map2k6, Nup58, Vcpip1, Dbr1, Pola1, Eng, Pgm3, Tollip, Golm2, Gan, Rpl29, Rnf34, Atxn3, Tns3,
Gm28557, Sars2, Vmn1r18, Pdgfrb, Ythdf1, Tfap4, Hsd17b10, Elapor2, Ift122, Dmtf1, Lrig1, Lax1, Snrpc, Rfx2, Ccdc97, Poc1a, Klrb1a, Trappc11, Psmd12, Suv39h2, Ylpm1, Bms1, Oas1c, Naif1, Zfp963,
Mospd2, Sppl2a, Cfap70, Gna15, Smn1, Plaur, Or52i2, Mad2l2, Ttll5, Fam117a, Plk3, 2310033P09Rik, Jmjd1c, Ehd4, Card6, Aph1a, Urad, Slc26a6, Macroh2a2, Teddm2, Zfp747l1, Cisd3, Mok, Asnsd1, Map6d1,
Gphn, Ctsz, Cggbp1, Csf2, Rmdn3, Tbxa2r, Bbs9, Tfdp2, Slc25a33, Rab39b, Pdcd1, Cimap1d, Spata31e2, 4921504E06Rik, Shank2, Hdac1, Hspbp1, Or10al3, Unc13a, Pitpnc1, Naa25, Haghl, Ppm1h, 6030498E09Rik, Clca1,
Clstn3, Numbl, Seh1l, Tubg1, Tmem87a, Ms4a4c, Ifit1, Polr3g, Pex11g, C3, Stradb, Prss16, Engase, Elp5, Nr2c1, Rras2, Commd6, Mterf3, Trbv13-3, Ubl4a, Zfp871, Tcp1, Atpaf1, Trafd1, Mtss2,
Zfp326, Pan2, Izumo1, Selenof, Ptprj, Prelid3b, Dennd4b, Tmcc3, Pgm1, Cyp51, Rilpl2, Fry, Mrps11, Sypl1, Znhit1, Mars2, Rnf40, Pggt1b, Aff2, Mrps24, Kat6b, Dus4l, Mbd2, Aldh18a1, Mdh2,
Actr8, Sall2, Tpm1, Mks1, Fuca1, Gemin7, Psmc3ip, Fgf18, Fdxacb1, Zfp345, Dtnb, Vcf1, Aldh3b1, Fam78a, 2310061I04Rik, Mafb, Egln1, Wfikkn2, Slc9a2, Emc7, Il10, Rttn, Ighv1-84, Lman1, Adamtsl3,
Crispld2, Stfa2l1, Lbhd1, Commd1, Tgm2, Traj19, Uckl1, Sema7a, Zfp809, Trbv26, Wnt6, Ankmy2, Ostn, Cnot11, Hdhd3, Rtn4, Rnf213, Ptk7, Syt2, Cnpy3, Sap30bp, Gadd45b, Slc14a1, Zhx2, Adprhl1,
Hnrnpf, Urb1, Wars2, Rnaseh2a, Pik3r2, Zcrb1, Tnfrsf13b, Arf4, Ccng2, Zc3h15, Foxo3, Efcab3, Cptp, Klf5, Stk26, Smim20, Or8s10, Lca5l, Acaca, Cnmd, Ppm1f, Akirin2, Cul4b, Gnpda2, Pef1,
Ss18l1, Suv39h1, Szrd1, Xiap, Ccl22, Slc26a3, Pif1, Pigo, Dlgap3, Serpinb7, Zcchc7, Scamp3, Krit1, Spcs2, Senp8, Osbpl6, Med13, Urb2, Smim45, Hsf4, Fam53b, Spns1, Sag, Hectd1, Tnpo1,
Prr3, Smg7, Pno1, Ppp1r21, Hpse, Nkx2-3, Rnf166, Or8k33, Fam131a, Cmc1, Usp8, Crip1, Apol10b, Odad4, Ikbkg, Clca3a2, Scfd1, Pf4, Per2, Rpl35a, Hbq1b, H2ax, Hnrnpa1, Ly96, Haus3,
Mapk9, Pacc1, Mad1l1, Slirp, Slc7a6, Snrpa, Terf1, Dpp4, Cst9, Rfng, Rhobtb2, Vat1, Ap4e1, Rpl38, Cox15, Gna14, Pms2, Hps6, Itm2c, Mbd3, Hmbs, Chpf, Traf3ip2, Zmynd10, Sema4a,
Fam20b, Tm7sf2, Alx3, Chid1, Zfp992, Entpd7, Ighv10-1, Gpr61, Cd63, Dedd2, Apba1, Ndst3, Xylb, Ints5, Zfp169, Sys1, H2aj, Wdr70, Syt7, Necap2, Rab4a, Gm10717, Orc6, Pex12, Tmem41b,
Rab5c, Pgap1, Cmas, Phtf2, Ppm1m, Cdhr4, Mcts1, Nfx1, Adgrb2, Ash1l, Tbc1d13, Gmpr, Ercc6, Pmpca, AI182371, Sh2d1a, Rbm12b1, Pms1, Atp1b1, Ppp1r12c, Chmp3, Rpl36a, Glipr1, Myo3b, Mef2b,
Timp1, Kbtbd4, Cdc40, Sf3b2, Slc48a1, Ndufaf3, S100a2, Dna2, Eif4g1, Pdcd11, Aplf, Hspa13, Gfap, Hyi, Nudt3, Acsf2, B4galnt4, Pdhb, Xpa, Zfp945, Pou2f1, Fscn1, Galnt11, Osbpl7, Raly,
Camk2b, Mtnd3, Prph, Gm20662, Gm26965, Prex1, Mcm7, Bpifc, Dhx58, Rap2c, Chka, 4930507D05Rik, Kansl3, Acot12, Fbxw2, Nup37, Zcchc9, Paqr5, Gabpb2, Casc3, Inhca, Cfap299, Dyrk1a, Morf4l2, Slc26a2,
Pole, Gmfg, Slc30a3, Ces1f, Dusp1, Trank1, Slc25a29, Trip13, Rps9, Ankfy1, Tnrc18, Stom, Ddx51, Cd46, Lin37, Gm10944, Lactb, Tmem38a, Usf2, Kars1, Wasf1, Abcb6, Tuba1a, Rnf227, Smpd1,
Nrros, Tnfrsf8, Rab37, Zbtb17, Or52s1, Psmc4, Sec31a, Plag1, Smpd3, Eif3c, Frmd6, Ergic2, Rab11a, Prr11, Rpl35, Pabpn1, St6galnac2, Abcc4, Capn3, Slc9a3, Vac14, Sprtn, Mast1, Sema5b, Mrpl13,
Stx6, Pard6b, Frat1, Fam222b, Clcn1, Thap3, Chd1l, Arhgef9, Mef2d, Celf2, Reep3, C1qtnf1, Atraid, Ak5, Fosl2, Ptrhd1, Ebf1, Bbs4, Tecpr1, Zfp597, Zfp696, Srp19, Nmb, Mtmr12, Inka1,
Mphosph6, Stn1, Tbc1d5, Alg6, Trim17, Plppr3, Cystm1, Mgmt, Cops7b, Cdh10, Slc60a2c, Top1mt, Arvcf, Tgs1, Vcp, Zdhhc18, Pds5a, Jdp2, Mettl25, Mob3c, Gm20479, A030005K14Rik, Pten, Mapk7, Usp34,
Rala, Cdcp2, Cd72, Lipe, Sympk, Aatf, Zbtb3, Tcp11l2, Wsb1, Fbxo33, Khsrp, Suox, Ginm1, Nelfe, Rnf123, Slc25a11, Wbp2, Utp11, Aplp2, Llgl1, Esam, Tnfsf11, Trav16d-dv11, S100a1, Rad18,
Rcbtb2, Ccdc107, Mrpl17, Ssr2, Lypla2, Spry1, Ifi204, Rin2, Strip2, Srp68, Taf7, Ushbp1, Cfap61, Mul1, Ppib, Rps5, Rps6kc1, Mprip, H2-T10, Trappc3, Zfp366, Samtor, Gpank1, Lat, Slc38a1,
Crlf2, Cd274, Atp6v1d, Xbp1, Cebpa, Gjc1, Syncrip, Slc38a9, Mycbpap, Hlcs, Cyb561, Hells, Kctd1, Apip, Zfp395, Tlr1, Safb2, Il5, Cyp7b1, Isl1, Cwc25, Scamp4, Lonrf1, Cyth4, Foxp1,
Ergic1, Msh4, Ipo7, Cirsr, Dand5, Smu1, Etfdh, Mrpl20, 4930544D05Rik, Ppargc1b, Vkorc1, Thumpd3, Ciz1, Exosc1, Rpl27, Esrp2, Traj28, Sin3b, Man1a, Pros1, Tmem170, Nap1l4, Ndnf, Fastkd3, Tango2,
Msl1, Aco2, Bax, Tsen15, Psmb1, Socs4, Gsto2, Prkra, Gdf11, Il2, Apmap, Iffo1, Nom1, Glmn, Tgfb1i1, Rpl4, Ganc, Kat2a, Tomm7, Enkur, Six6, Def8, Rbm38, Mrps25, Cipc,
Ccdc86, Mtnd2, Tomm70a, Cyb5r4, Mief2, Sntb1, Sec61b, Slc25a51, Glrx5, Naa10, Clec9a, Snx30, Gtf2i, Mrtfa, Cyp27b1, Banf1, Gdpgp1, D16Ertd472e, Gatc, Exosc8, Snx2, Mgat4d, Eif4e, Amotl2, Lbp,
Trappc12, Kash5, H2-K1, Sppl3, Pfn1, Serpina1e, Ago3, Zfp786, Slc7a7, Asb14, Rbm15b, Kat7, Grip2, Pbx4, Lmf2, Ttf1, Btg1c, Itih4, Tmem68, Pycr3, Pitx2, Anks1, Acer2, Gsk3b, Gskip,
Scn3b, Tubb4b, Pwp2, Spcs1, Snapc2, Mro, Rbm26, Zic3, Ei24, Noc3l, Dgcr8, Stt3a, Cpsf6, Zfp956, Rhog, Il6ra, Trim80, Sirt3, Sanbr, Stim2, Polg, Pank3, Tjp3, Kctd3, Noct,
Zfand5, Insl6, Egln3, Proser2, Sdcbp2, Aifm1, Rps6kl1, Trp53rka, Glp1r, S1pr2, Elmod2, Smarcc2, Spats2l, Pml, Garin1a, Cbr4, Naprt, Anks6, Dmkn, Psmd9, Optn, Pgap6, Rfx5, Zfp949, Yy2,
Swsap1, Ncstn, Mfap1a, Ccnt2, Nipbl, Mrpl19, Kctd2, B930094E09Rik, Exoc1, Tmem41a, Nat3, Gpatch2l, Lsp1, Pgm2, Senp6, Hexd, 1810062G17Rik, Slc35a3, Usp39, Xrn1, Abhd13, Wdr35, Rxra, Dnai1, Ube2v2,
Cabp7, Tm9sf4, Eif2b4, Ficd, Ribc1, Ptpn5, Eif3i, Slc75a1, Dst, Mrgpra9, Mob1a, Tor1b, Cab39, Pam16, Smarca4, Msh3, Tmem138, Rnf38, Mfhas1, Drg2, Itpa, Casp8ap2, Tnks2, Tgif1, Ccdc25,
Kif5c, Tyw5, Arglu1, Hypk, P4htm, Dusp3, Mtor, Lysmd4, Snrnp35, Nav1, Zbtb24, Map2k4, Bri3bp, Poc1b, Casp2, Zbtb40, Ciapin1, Rrs1, Mrpl22, Ecd, Garin2, Dph6, Flywch2, Pwwp2b, Dync1li1,
Mbip, Plekhg2, Sfr1, Nhlrc1, Chmp5, Mrpl24, Daxx, Brd4, Selplg, Hint3, Pcid2, Mx2, Rtca, Pold4, Skint1, Prex2, Ism1, Rgs20, Pacs2, Aktip, Abcb10, Hoxd13, Klhl42, Lztr1, Ect2,
Klf9, Rhpn2, Coq4, Dennd1c, Nudt9, Gnb1, Aurkaip1, Naf1, Jak1, Map2k3, Trhr2, Vrk2, Pcsk9, Tars2, Eif4b, Kbtbd6, Ppp2r1b, Sdcbp, Hmmr, Metap1d, Lss, Npr1, Susd6, Krt86, Cxadr,
Rnaseh2b, Tdrd3, Mitf, Irf7, Jrkl, Nop9, Cfp, Prdm1, Slc47a1, Elovl1, Ivns1abp, Gata1, Mas1, Ogfrl1, Pacsin2, Rassf1, Slc35a1, Rbm10, H2bc27, Rwdd2a, Jam3, Mknk1, Psg16, Arid5a, Btbd16,
Ptov1, Pogk, Cd53, Gnb4, Afdn, Mxd3, Btf3l4, Prpf38a, Gm28047, Rbm15, Tk2, Pigf, Prtg, Kcne3, C1rb, Krt76, Zfand2a, Tmem237, Ppil2, Hdac10, Letmd1, Fam220a, Erh, Bcl7b, Fam161b,
Dpy30, Zfp473, Spag5, Mmgt1, Dvl1, Trps1, Traf3ip3, Coil, Dpy19l4, Pappa2, Pcdhb16, 4930503L19Rik, Haus2, Rorc, Serp1, Tsen2, Gstt2, Rgs6, Ptges2, Helb, Tmem214, Rfx8, Ranbp10, Etnk1, Mapk1,
Tiprl, Commd5, Slco5a1, Nkpd1, Slc5a11, Cdc42bpa, Tyw2, Stx5a, Stx4a, Esr1, Cdc16, Dctn6, Prr12, Yars1, Mrps6, Acad10, Pus10, Axl, Trappc5, Helz, Mgll, Cyb5rl, Fam107a, Endov, Abcc2,
B2m, Chrna5, Myl4, Kdm7a, Traj7, Abhd2, Tm2d2, Myo18a, Tmem169, Zcchc24, Sugct, Armcx6, Septin9, Maml1, Hoxc8, Chchd7, Piwil4, Usp44, Klhl2, Tubd1, Aqp9, Lyrm9, Cotl1, Itga10, 9330159F19Rik,
Dot1l, Chrac1, Phyhipl, Siglec5, Zfp277, Golm1, Trdv4, Pcbp3, Siglecl2, Slc24a2, Gosr2, Fbxl8, Tomm40, Fbxw4, Zranb3, Trim69, Rnft2, Repin1, Rpl21, Gimap6, Atp2a3, Prpsap1, Fitm1, Btaf1, Ids,
Mfsd2b, Cnih4, Cfap20dc, Tspan2, Zbtb9, Rccd1, Hal, Pmch, Ier3ip1, Gmds, Mapkbp1, Tuft1, Tmem164, Ccdc121, Smurf2, Scn8a, Clec4b2, Pex6, Prg3, Det1, Cntd1, Pvr, Rhno1, Zfp1006, Emc4,
Trp53inp2, Plekhb2, Lpp, Polm, Tmem238, Tgfbr3, Srp72, Sf3b3, Ednrb, Mlst8, Lrrc71, Irak1bp1, Cela3b, Ddx46, Tmem39b, Hars2, Adam10, Mier2, Tiparp, Sppl2b, Pinlyp, Sh2d4b, Gm20503, Slc35g1, Lrrc63,
Actb, Mat2a, Bambi, Meikin, Rab35, Myo1d, Atp6v1a, Cgref1, Muc4, Ube2g2, Tmem201, Ano1, Coro2b, Slc45a3, Greb1l, Cip2a, Kank2, Cgnl1, Stpg2, Styk1, B3galt5, 1700028K03Rik, Gosr1, Iqgap2, Wdr55,
Dnajc14, Wdr74, Pmm2, Hsd17b7, Sirt1, Atp5f1b, Homer3, Prpf40a, Rapgef4, Amh, Eef1akmt1, Tpsab1, Atp6v1c2, Cgrrf1, Rbms3, Inf2, Pik3c2g, Fam163b, Slc22a16, Ipo13, Fam234a, Thy1, Fto, H2bc9, Dcaf4,
Fam219a, Lsr, Rrbp1, Xkr5, Cbfa2t2, Cd27, Nrbp1, Ankle1, Ddx42, Idh2, Zbtb49, Sdf4, Micos13, Cfl2, Nudt21, Il4, Galnt3, Zfp455, Dnaaf3, Uqcc4, Bcl2l11, Akt1s1, Tnni2, Gpr15, Cdc23,
Inpp5e, Hnrnpul1, Ttc41, Eif2ak3, Arfgef1, Trpd52l3, Cmip, Cfap161, Zc3h10, Glyat, Srpk2, Mixl1, Atpaf2, Stt3b, Slc30a8, Erlec1, Lcn2, Xrcc2, Tex9, Trip4, Traj18, Eif3d, Fgr, Cep55, Frs3,
Stx11, Eif3m, Pik3c2b, Wwp2, Pip4p1, Axin1, Rag1, Xpr1, Tom1, Smdt1, Mrps15, Sgsm2, Prkag3, Tsr1, Cabyr, Zpbp, Ccl5, Kif7, Fance, Npc2, Zfp462, Dbpht2, Wdr18, Tmem120b, Fam234b,
F2r, Rab1b, Nkap, Hipk3, Sbno2, Spata6l, Agtrap, Csde1, Dtx3, Ecpas, Slc44a3, Gm10722, Cep83, Galr1, Ift70a2, Ccnl2, Laptm4a, Tmem19, Pdcl3, Nlrp10, Plin2, Gm10644, Cbx8, Avil, Hivep2,
Ada, Sfmbt1, Ttc27, Rhof, Ep400, Zdhhc6, Il22, Glce, 4933430I17Rik, B4galt7, Snrk, Pold1, Il16, Stpg1, Tnks, Dhx34, Kif15, Mast2, Slc2a8, Zfp664, Phpt1, Gpr119, Kiaa0895, 2610318N02Rik, Cenph,
Tmprss5, Usp28, Tmem53, Ggt7, Akt1, Ubl7, Zfp524, Cyb5b, Fdps, Msn, Cops6, Slc50a1, Bcdin3d, Ager, Fam3b, Psma2, Treml6, Cntnap5b, Yod1, Parp9, Cklf, Sae1, Cr2, Parvg, Dtx4,
Serpinf1, Mylpf, Adsl, Stac3, Gpr143, Tprn, Trpm4, Ripor3, Hus1b, Rabggta, Cnot1, Khdc4, Otud7b, Slc9a6, Polk, Ucp2, Icosl, Il12rb2, Ints14, Mlec, Ifrd2, Eri2, Gdf5, Clpp, Gm3604,
Dcun1d4, Zfyve27, Or2y11, Ppp6c, Ccdc66, Cfap300, Pias4, Ccdc137, Hif3a, Plscr3, Clec4a1, Fam227b, Col18a1, Rcsd1, Zbed6, Smpdl3a, Ing3, Naa15, Noa1, Ncor2, Irx1, Dnajb13, BC034090, Arhgef7, Yes1,
Tmem33, Gpr37l1, Mta3, Tmem86a, Rtel1, Als2, Coro1a, Gm14548, Tnfaip2, Ly6a, Dus1l, Vwa5a, Edc3, Arx, Sult2b1, Gfus, Has3, Cmah, Ofd1, Slc35f6, Rbck1, Ntng2, Wdr73, Kntc1, Vps72,
Gpbp1l1, Marchf3, Nup188, Ccna2, Errfi1, Tkt, Pdk1, St8sia4, Sst, Haus6, Sv2c, Tnfrsf19, Prpf3, Fbxw7, Cmtm6, Ccdc92b, Vamp8, Zfp398, Mstn, 1700012A03Rik, Mppe1, Satb1, Brcc3, Lig1, Dnajb5,
Epc1, Acsf3, Pagr1a, Faap100, Txndc9, Chst12, Upp2, Elf5, Lep, Rlf, Fam240a, Nrg4, Cntnap3, Ptgr1, Gpat4, Tdp2, Kdg4, H2ac23, Add2, Nr4a3, Timm8a1, Isg20, Gnptab, Bsg, Robo3,
Wdr77, Shmt1, Slfn9, Zfp292, Tdp1, Dclk1, Slc37a1, Fam193a, Zmym4, Kat14, Zfp593, Cspg5, Tgfb2, Zfp174, Cuta, Dhdh, Cep170, C2cd4c, Ranbp17, Elmo3, Gm527, Pgghg, Osgin2, Mmachc, Hmg20b,
Lingo1, Mgarp, Gchfr, Polr3k, Ankrd24, Kcnj15, Ssr1, Serpinb6b, Cybc1, Wnt10a, Slc22a5, Zbp1, Ppat, Pmpcb, Ca14, Cd83, Krcc1, Mtfp1, Kremen1, Hk1, Dicer1, Zkscan17, Tab3, Flywch1, Uqcrfs1,
Zfp3, Sf3a2, Shh, Phb1, Mfsd12, Washc2, Plekhm3, Smtn, Usp50, Spryd4, Trak1, Hsbp1, Spry4, Smim1, Ybey, Fbxo27, Klhl8, Ubl3, Atic, Ccdc186, Ankrd28, Stard7, Gm28036, Mak16, Abi2,
Prrg2, Efr3a, Vps26b, Coa7, Sqle, Kif24, Amer3, Zpbp2, Gemin2, Zbtb35, Slpi, Ccdc174, Ggn, Camsap3, Eid2b, Atp6v0d2, Kremen2, Ralgapa1, Gpr39, Sos1, Dalrd3, Trpm7, Chd2, Ccn2, Ufm1,
Mark3, Arl5b, Cd1d2, Nsmaf, Wdtc1, Ca11, Lilrb4a, Cbln3, Sgf29, Tff3, Impa2, Tex261, Lrp6, Mapre2, Decr2, Cenpt, Arid1b, Arid3a, Smcr8, Snf8, Klrb1b, Sephs2, Phykpl, Cryzl2, Traj15,
Casp6, Pdgfc, Ctxn1, Zfp598, Retreg2, Scd1, Hcls1, Zfp36, Or5m13, Celf1, Poli, Ahcyl2, Ezh2, Chchd4, Hspb9, Glt6d2, Eefsec, Calhm6, Mtmr10, Tsnax, Cerk, Bdh1, Tm9sf3, Gnb3, Klrd1,
Dctd, Sgcz, Sox6, Hdac7, Vps37a, Zdhhc11, St6galnac4, Adgrg7, Dgkq, Vps33b, Chrnd, Mcl1, Zfp235, Blzf1, Gfi1b, Cldn34c1, Vrtn, Fundc2b, 1700069L16Rik, Tmem106b, Ier2, Rep15, Or4c35, Etfrf1, Atf7ip,
Evl, Itsn2, Eef1d, Acly, Scara5, Naip2, Ube2q1, Cdyl, Pot1b, Zfp428, Gm8369, Slc19a1, Hnrnpa0, Zfp703, Dctn4, Rtn4rl1, Lrfn1, Pop5, Zfp748, Plxnd1, Fkbp3, Pfn4, Trex1, Btg2, Gng7,
Fam168a, Mak, Nvl, Bhlhb9, Serpina10, Sgsh, Kdm5b, Rbks, Timm23, Dbil5, Evi5, Tigd3, Mrps21, Rom1, Abi1, Hbp1, Ift81, Or2v1, Cdk7, Mtfr1, Lpin1, Galnt2, Map2k2, Skil, Prap1,
Gm42957, Avl9, Exosc7, Grn, Nlgn2, Atp5po, Thap4, Npr3, Slc35e3, Mff, Gm21981, Cpt1a, Ccl26, Afmid, Mthfd2l, Ttc19, Phkg2, Tmem8b, Zfp622, Mbtd1, T, Rcc1, Eml1, Ift88, Mxra8,
Ten1, Jup, Nln, Ap3b2, Tmem135, Selp, Snapc4, Txnl4a, Gtf2f2, Kpna3, Ndufc2, Map3k5, Sbf1, Rhcg, Pomp, Dcun1d5, Psmd8, Nudt4, Cfap410, Alkbh6, Gpx8, Mlh3, Cbr1b, Cnot6, Trmt61a,
Stk17b, Gapdh, Ddr1, Atf5, Rwdd1, Wdr1, Pepd, Plekha5, U2af1, Mthfd1, Smc2, Gm14325, Iigp1, Pfdn4, Tmem245, Fcer1g, Ubxn4, Racgap1, Nsun6, Mindy4b-ps, Gon4l, Pa2g4, Pes1, Pcca, Fbxo28,
Cers2, Edf1, Cep250, Dlc1, Spag4, Hcfc1r1, Cep68, Fpgs, Abtb3, Nucleolin, Ss18, Gpn1, Milr1, Zxdc, Ptcd2, Arap3, Eapp, Clint1, Cdkn3, Yrdc, Opn3, Elmod3, Cnot4, Slc25a23, Kyat1,
Aph1c, Pla2g15, Trim9, Rnft1, Vwa1, Atl3, Lrrn4, Cd47, Lmo4, Trdmt1, Tmem130, Rlbp1, Hira, Trbj1-2, Dip2b, Ctla2a, Zfp691, E2f8, Ifi47, Rasgrp1, Gm5447, Adnp, Ssh2, Nagk, Mmp24,
Atp6v0a1, Gnl1, Ddx47, Cfap119, Sec61a2, Dennd10, Oxct1, Rad1, Pde11a, Tusc3, Klra7, Hoxc5, Rad51b, Limk1, Mfap1b, St7, Adipor1, Cysltr2, Terf2ip, Adck1, Eya3, Ifng, H2az2, Vwf, H2-T23,
Smyd2, Polr2l, Cep162, Eme2, Pxn, Gm19684, Rnd3, Tmem63b, Taf5, Hoatz, Ninj2, Eif2ak1, Igkv1-133, Thg1l, Rbmx2, Dok4, Bola3, Odf1, Cbfb, Ighv5-9, Mgat5b, Cdca2, Kdm3a, Arhgef10, Ocln,
Mrps16, Ccdc24, Taco1, Ggnbp2, Taf1d, Cul5, Bbs12, Cog1, Asb7, Galnt14, Sh3bgrl, Il15ra, Shld2, Enthd1, Zfp658, Snu13, Emp1, Prpf38b, Nrarp, Grhpr, Tmsb15l, Marchf9, Wdr24, Dctpp1, Erap1,
Mtm1, Zfp579, Tars1, Usp40, Gli1, Add3, Cpb1, Rnf44, Srgn, Pip4k2a, Zfp941, H3c1, Tnfrsf21, Capn7, Rcbtb1, Elf1, Zfp995, Il6, Tmem63a, Igkj4, Tmem253, Tapt1, Il22ra2, Tox, Ndufs1,
Pals1, Cox7c, Fabp5, Tns1, Ube2o, Phf20l1, Acad12, Mc5r, Ermardl2, Rab3il1, Ank2, Ppig, Cfap46, Smim15, Hnrnpd, Gspt1, Sptlc1, Slc25a47, St8sia3, Pigx, Gstm1, Upf1, Fzd3, Inpp5a, Akip1,
Tubb5, Smg6, Arhgap15, Mapk8ip2, Slit2, Ppa1, Yif1b, Nipsnap3a, Arhgef16, Snap47, Clcn3, Pierce2, Lipg, Serpine1, Cd3e, Sf3a1, Dido1, Uba5, Utp4, Dnajc24, Smyd5, Cdk8, Bicd2, Uqcrh, Tars3,
Fignl1, Prpf19, Wrap53, Qrich1, Arfgap3, Klhl23, Med25, Ubald1, Phf14, Utp18, Atxn7l3b, Wfdc21, 6430550D23Rik, Crem, Tada2b, Ehbp1l1, Eps8l1, Leng9, Myocos, Sec62, Tjp2, Psmc2, Cers6, Zfp607b, Retreg1,
Mgst2, Mapre1, Ypel4, Dnaja4, Gm9776, Rbm22, Rps15, Gba1, Cfap126, Tpst1, Pwwp2a, Sesn3, Lin9, Klk1b27, Skap1, Dhx38, Cherp, Slc35e1, Adamts13, Zfp143, Sdf2l1, Trip12, Bcl6b, Mfn2, 1700064H15Rik,
Prkcd, Pex1, Skap2, Ly6m, Traj38, Cry1, Zswim9, Dlst, Nktr, Fadd, Basp1, E2f6, Nadk, Sesn2, Aloxe3, Prkci, Gbp6, Carnmt1, E130114P18Rik, Cnrip1, Sik3, Med8, Atxn7l3, Josd1, Smc1a,
Il12a, Paox, Smpdl3b, P3h1, Rpl27a, C1qc, Setd1b, Rin1, Traj4, Trav6-4, Acad8, Defb9, Ccdc162, Mgme1, Wfs1, Bysl, Rps6ka1, Miox, Tagap, Tomt, Zfp521, Myo1c, Nt5c2, Zbtb6, Aar2,
Mios, Slc35f5, Cbarp, Slc66a2, Tmt1b, Ubqln1, Prss36, Ly6e, Obi1, Rnf113a2, Rpl13a, Zfp583, Bcan, Nop16, Ppp3cb, Plac8, Tmed8, Cldn13, Vamp5, Zfp354b, Itm2b, Ogt, Ttf2, Aff1, Parp11,
Psmd10, Znhit6, Krt27, Gm10382, Nudt14, Pnrc1, Spp1, Il17f, Hdgf, Inppl1, Fhl2, Camkk1, Drc1, Tomm34, Nop10, Tsen34, Plcb4, Fgfrl1, Hsd3b7, Stard3, Anxa7, Gbp11, St6galnac6, Rcc1l, Ska2,
Ighj1, Gramd2b, Spink4, Stim1, Kctd5, Zbtb26, Kcnab3, Spata33, Polh, Cdc25b, Tmem50b, Odc1, Sdr42e1, Gemin6, Eif2b2, Caly, Map3k14, Alg14, Klhdc9, Ier3, Iqcf3, Armh3, Iars2, Tfb1m, Acadsb,
Rhoq, Thbs3, Pias2, Krt1, Taf8, Slc6a12, Igf2bp2, Rbmx, Add1, R3hcc1, Chgb, Hsf2bp, Gna11, Ido1, Hp1bp3, Rpl18a, Osbp, Ppfia1, Coq9, Rpp14, Pld4, Spats1, Or52d1, Fam117b, Slc19a2,
Cped1, Pitpnm1, Acox3, Spmip6, Gm29094, Tuba3a, AI606181, Stc2, Hrob, Fam151a, Cnot7, Ppp1r13l, Abhd14b, Srcin1, Dnajc22, Tex264, Tatdn2, Dpcd, Prss2, Pdxk, Phyhd1, Ptpn2, Yipf3, H1f8, Cntrl,
Dhcr7, Fnbp4, Paqr3, Slc35e4, Itpkb, Ccdc134, Bcl2a1c, Nhsl2, Canx, Adcy7, Mov10, Uso1, Tdrkh, Thap1, Btbd10, Mto1, BC048507, Plxnb3, Scyl2, Retreg3, Mtus1, Dcp1b, Dcdc2b, Atp9a, Klk1b16,
Txndc15, Lpcat1, Senp2, Tra2b, Ralgapa2, Or10p21, Neurl4, Farsb, Abhd17c, Zbtb8os, Cdk17, Tusc2, Asgr1, Pnpla8, Asphd1, Hoxd1, Phax, Itgam, D630045J12Rik, Wdr89, Hscb, Nsun4, Zpr1, Znhit2, Trmt6,
Ppil3, Fam169a, Ankle2, Hexim2, Slc22a14, Zc3h8, Lrrc75a, Vcf2, Panx1, Plxna3, Ezr, Miga2, Prkcq, Dbh, Vps52, Rbbp9, Gripap1, Syf2, Trdv2-2, Kbtbd2, Sox17, Crppa, Pigc, Lsm3, Ankrd45,
Gpr27, Cdh9, Ptrh1, Ppp2r5a, Rnf170, Kdm5d, Btbd1, Dcun1d1, Mms19, Slc43a1, Pcbd2, Eif5a2, Il1rl2, Rexo2, Ube2e1, Ceacam20, Grpel2, Clu, Poll, Gfm2, Tpp2, Cpne7, P2rx1, Kcnip2, Trpm8,
Lmln, Aars1, Cope, Usp18, Spart, Hnrnpl, Ruvbl2, Cenatac, Scai, Zyg11b, Stra8, Cfap58, Traf2, Zfp975, Ipo4, Gm42878, Ipcef1, Itpkc, Crls1, Pip4k2b, Qtman, Mroh2a, Abhd11, Gpr171, Zfp715,
Hnrnph2, Sh3bp1, Kctd4, Rbm43, Slfn2, Zfp612, Mre11a, Npm1, Ntn3, Ift52, Tnfrsf14, Pgk1, Lyz1, Slc36a2, Cenpp, Fdft1, Hace1, Caskin2, Zbtb8b, Npcd, Ccdc18, Gm5134, Zfp507, Ovca2, Srsf10,
Ubash3a, Plekhg1, Tert, Nudt16, Svopl, Lsm14b, Tm9sf5, Ecel1, Itga2b, Vgll1, Cpsf3, Kcnma1, Rpia, Mrm3, Luc7l2, Far1, Birc6, Dhrs13, Spata13, Zkscan2, Mapk1ip1, Rps6ka4, Gapvd1, Tanc2, Spam1,
Mfsd11, Rcan3, Arl4d, Rcc2, Abcf3, Proser1, Lage3, Usp22, Ifna14, Timm10b, Lsm5, Slamf9, Supt16, Polr1b, Usf1, Zfp687, B3gat3, Npepps, H2-T3, Skor1, Neil3, Yme1l1, Fastk, Eipr1, Cds2,
Wbp1l, Nr2c2ap, Fgf13, Fsd1, 4930523C07Rik, Ms4a20, Asxl3, Ykt6, Oxr1, Zscan29, Adh5, Ctu2, Wnt3, Tdrd9, Relch, Tstd3, Ipo8, Mtres1, Tarbp1, Mxi1, Adgrb1, Otud3, Mrpl43, Slc5a6, Bacc1,
Inpp4a, Prelid1, Dnm1l, Otos, Zfp446, Grk6, Zfpm1, Dcps, Fnip2, Ube2g1, Or12j3, Stc1, Crebzf, Lrrc24, Sugt1, Zbtb7c, Klf14, Nup42, Lin54, Pter, Hdhd5, Adgrf5, Gm9903, Tmem147, Tnfaip8,
Uqcrc1, Tbc1d4, St8sia1, Cltc, C1qtnf2, Etfbkmt, Ch25h, Zfp119a, Pih1d1, Plekha8, Kcnu1, Kat6a, Nup107, Rab6a, Ywhab, Parpbp, Dcbld2, Gmppa, Ankra2, Rarg, Lims1, Limch1, Gnl3l, Nob1, Glyr1,
Rac2, Atg16l2, Tnfrsf25, Ppp1r42, Cyp4v3, Slc4a8, Med26, Lmntd1, Slc15a1, Crot, Zfp961, Guf1, Stag2, Mroh8, Gabarapl2, Esrra, Lrrc40, Tob1, Tsen54, Lman2, Faah, Gprin3, Ppp1ca, Abca4, Rbl1,
Slc6a17, Eva1a, Atp13a3, Eps15, Ubxn2a, Gm44503, Ogdhl, Pop4, Tmem25, Sgk1, Rad54l, Igsf9, Gstp3, Or4x11, Cuedc2, Eif3b, Arid2, Tmem140, Ndc80, Ahcyl1, Fpgt, Atp6ap1, Rhbdd3, Fads1, Sos2,
Prss59, Psmb2, Arf6, Zfp523, Psmd11, Usp3, Samd8, Trav6n-6, Bcl7c, Sh3bp5l, Med12, Nfatc2, Zcchc17, Slc16a10, Usp9x, Cdipt, Zfp51, Pex14, Spns3, Nfkbie, Cdan1, Ppp4c, Pltp, Glmp, Tcea2,
Tchp, Nprl2, Sdccag8, Ranbp9, Prkcb, Spag6, Knl1, Gm2a, Ttyh3, Gpr176, Hcn2, Cd244a, Camk4, Nxpe5, Klhl17, Zfp566, Rlim, Arhgap35, Gpx4, Maf1, Scoc, Rab2b, Ablim2, Tmem161b, Ddx54,
Cnih1, Plekha3, Ttl, Cyb5r1, Ppp4r3a, Armh4, Slc16a3, Emc10, Polb, Trgv7, Bmpr1a, Fbxo10, Rbm42, Mt3, Arhgap17, Tubgcp5, Nedd8, Mecp2, Tasor2, Dnaaf19, Abcb1b, Gdf3, Abraxas2, Rps7, H2-Q10,
Psmf1, Gm49486, Bicd1, Fryl, Slc18b1, Zfp266, Hapln4, Hhip, Prorsd1, Tmem255a, Treml4, BC049762, Sall4, Fam124a, Tbc1d15, Pigv, Trim24, Ermardl1, Mvd, Rbm17, Marchf1, Ccdc159, Asb6, Exoc7, Slc15a4,
Itprid1, Slc35a5, Mzt1, Zfp26, Hmcn2, Dhx33, Serpinb5, Cmya5, 2610021A01Rik, Borcs6, Wrap73, Cmtr2, Dennd6b, Cib2, Tomm22, Grin2d, Luc7l3, Snx15, Prpf4b, Plbd1, Mtr, Abcg2, Dhrs1, Fam50a, Serbp1,
Tbc1d25, Dpf1, Dcp2, Klhl11, Pdha1, Kcnj3, Nrep, Il12rb1, Zfp422, Aga, Camk1d, Mgat5, Hadhb, Hat1, Slc25a4, Tnfrsf9, Or52p1, Ddx25, Ing4, Skida1, Gab3, Gnl2, 2010315B03Rik, Morn4, Cenpo,
Tsc2, Cox10, Il13, Garin3, Zwint, Mboat7, Scfd2, Wbp11, Cfap263, Mbd5, Rassf3, Ighv1-7, Ca15, Foxd2, Tbrg1, Ccdc146, Ptk2, Sigmar1, Fbxo47, Fam3c, Zfp457, Nup50, Cdkn1a, Ttpal, Ndufa9,
Rnpc3, Catspere2, Uba6, Polr2i, Zfp429, Pnmt, Nsdhl, Spdl1, Gnas, Trav16n, Ankrd9, Tspan3, Gars1, Arl3, Ccin, Cd320, Ndufa13, Socs1, Grwd1, Fam219b, Wdr47, Drc12, Jpt2, Rps27a, Ddx50,
Hinfp, Kcna7, Tmem192, Coq2, Acp1, Ighv1-47, Kdm2b, Myo19, Agrp, Ly9, Fancc, Cacng4, Tdrp, Ttc21b, Rps4x, Creld2, Ccdc28a, Prcc, Trabd2b, Orm1, Usp14, Hydin, Cyth2, Vsir, Kyat3,
Vps35l, Med22, Tmem65, Vps33a, Yipf5, Abcb9, Eif2b5, Ncoa6
